Disease: Motor neuron atrophy
Species: Homo sapiens
Database: DisGeNET, all sources
UMLS: C4024896
Class: Disease or Syndrome

Score 0.1 to 0.3 (6):
FUS IGFALS SMN1 SOD1 TARDBP RBM28

Score below 0.1, mostly text-mined (132):
- SMN2 (survival of motor neuron 2, centromeric)
- VEGFA (vascular endothelial growth factor A)
- STMN1 (stathmin 1)
- SNRPN (small nuclear ribonucleoprotein polypeptide N)
- SNURF (SNRPN upstream open reading frame)
- AR (androgen receptor)
- C9orf72 (C9orf72-SMCR8 complex subunit)
- CLN8 (CLN8 transmembrane ER and ERGIC protein)
- SLC1A2 (solute carrier family 1 member 2)
- HTRA2 (HtrA serine peptidase 2)
- CST3 (cystatin C)
- GABPA (GA binding protein transcription factor subunit alpha)
- NFE2L2 (NFE2 like bZIP transcription factor 2)
- PFN1 (profilin 1)
- PRPH (peripherin)
- SQSTM1 (sequestosome 1)
- VPS54 (VPS54 subunit of GARP complex)
- ALS2 (alsin Rho guanine nucleotide exchange factor ALS2)
- SPG11 (SPG11 vesicle trafficking associated, spatacsin)
- AQP4 (aquaporin 4)
- ATP7A (ATPase copper transporting alpha)
- BCL2 (BCL2 apoptosis regulator)
- CNTF (ciliary neurotrophic factor)
- DECR1 (2,4-dienoyl-CoA reductase 1)
- EEF1A2 (eukaryotic translation elongation factor 1 alpha 2)
- GTF2H1 (general transcription factor IIH subunit 1)
- HIF1A (hypoxia inducible factor 1 subunit alpha)
- IGHMBP2 (immunoglobulin mu DNA binding protein 2)
- NEFH (neurofilament heavy chain)
- NEFL (neurofilament light chain)
- TP53 (tumor protein p53)
- VCP (valosin containing protein)
- CYP7B1 (cytochrome P450 family 7 subfamily B member 1)
- TFG (trafficking from ER to golgi regulator)
- KHDRBS1 (KH RNA binding domain containing, signal transduction associated 1)
- PNPLA6 (patatin like domain 6, lysophospholipase)
- SETX (senataxin)
- NUP62 (nucleoporin 62)
- EXOSC3 (exosome component 3)
- DCTN4 (dynactin subunit 4)
- ACTB (actin beta)
- APEX1 (apurinic/apyrimidinic endodeoxyribonuclease 1)
- ASAH1 (N-acylsphingosine amidohydrolase 1)
- KIF1A (kinesin family member 1A)
- CDK5 (cyclin dependent kinase 5)
- CHIT1 (chitinase 1)
- CNGA3 (cyclic nucleotide gated channel subunit alpha 3)
- CNR2 (cannabinoid receptor 2)
- CSNK1E (casein kinase 1 epsilon)
- CTAA1 (cataract, anterior polar 1)
- DCTN1 (dynactin subunit 1)
- DDX3X (DEAD-box helicase 3 X-linked)
- DYNC1H1 (dynein cytoplasmic 1 heavy chain 1)
- EEF1A1 (eukaryotic translation elongation factor 1 alpha 1)
- EPHA4 (EPH receptor A4)
- ERBB4 (erb-b2 receptor tyrosine kinase 4)
- F2R (coagulation factor II thrombin receptor)
- GARS1 (glycyl-tRNA synthetase 1)
- GDNF (glial cell derived neurotrophic factor)
- GRN (granulin precursor)
- GSK3B (glycogen synthase kinase 3 beta)
- HMOX1 (heme oxygenase 1)
- HNRNPA1 (heterogeneous nuclear ribonucleoprotein A1)
- IGF1 (insulin like growth factor 1)
- KCNK3 (potassium two pore domain channel subfamily K member 3)
- KLC1 (kinesin light chain 1)
- LNPEP (leucyl and cystinyl aminopeptidase)
- MAPT (microtubule associated protein tau)
- MDM2 (MDM2 proto-oncogene)
- MDM4 (MDM4 regulator of p53)
- MTHFR (methylenetetrahydrofolate reductase)
- MYOG (myogenin)
- NAIP (NLR family apoptosis inhibitory protein)
- PAWR (pro-apoptotic WT1 regulator)
- SERPINF1 (serpin family F member 1)
- SERPINB6 (serpin family B member 6)
- PIK3CA (phosphatidylinositol-4,5-bisphosphate 3-kinase catalytic subunit alpha)
- PIK3CB (phosphatidylinositol-4,5-bisphosphate 3-kinase catalytic subunit beta)
- PIK3CD (phosphatidylinositol-4,5-bisphosphate 3-kinase catalytic subunit delta)
- PIK3CG (phosphatidylinositol-4,5-bisphosphate 3-kinase catalytic subunit gamma)
- PPIA (peptidylprolyl isomerase A)
- PRNP (prion protein (Kanno blood group))
- PSAP (prosaposin)
- S100A10 (S100 calcium binding protein A10)
- ATXN1 (ataxin 1)
- CCL2 (C-C motif chemokine ligand 2)
- SLC16A1 (solute carrier family 16 member 1)
- SPP1 (secreted phosphoprotein 1)
- VEGFB (vascular endothelial growth factor B)
- CXCR4 (C-X-C motif chemokine receptor 4)
- RAE1 (ribonucleic acid export 1)
- MCM3AP (minichromosome maintenance complex component 3 associated protein)
- ENDOU (endonuclease, poly(U) specific)
- HACD1 (3-hydroxyacyl-CoA dehydratase 1)
- VAPB (VAMP associated protein B and C)
- MAP4K4 (mitogen-activated protein kinase kinase kinase kinase 4)
- KEAP1 (kelch like ECH associated protein 1)
- FIG4 (FIG4 phosphoinositide 5-phosphatase)
- OPTN (optineurin)
- GPNMB (glycoprotein nmb)
- CAP1 (cyclase associated actin cytoskeleton regulatory protein 1)
- SYNCRIP (synaptotagmin binding cytoplasmic RNA interacting protein)
- NOP56 (NOP56 ribonucleoprotein)
- SORBS1 (sorbin and SH3 domain containing 1)
- NES (nestin)
- MORF4 (mortality factor 4 (pseudogene))
- IMMT (inner membrane mitochondrial protein)
- ERLIN2 (ER lipid raft associated 2)
- DDX20 (DEAD-box helicase 20)
- TUSC2 (tumor suppressor 2, mitochondrial calcium regulator)
- SARM1 (sterile alpha and TIR motif containing 1)
- AGTPBP1 (ATP/GTP binding carboxypeptidase 1)
- BICD2 (BICD cargo adaptor 2)
- SIRT1 (sirtuin 1)
- BRD4 (bromodomain containing 4)
- BSCL2 (BSCL2 lipid droplet biogenesis associated, seipin)
- PLA1A (phospholipase A1 member A)
- ELP3 (elongator acetyltransferase complex subunit 3)
- CCDC88A (coiled-coil and HOOK domain protein 88A)
- NSFL1C (NSFL1 cofactor)
- SLC17A6 (solute carrier family 17 member 6)
- ZNF106 (zinc finger protein 106)
- DERL1 (derlin 1)
- LRSAM1 (leucine rich repeat and sterile alpha motif containing 1)
- EXOSC6 (exosome component 6)
- CHODL (chondrolectin)
- MLKL (mixed lineage kinase domain like pseudokinase)
- MIR126 (microRNA 126)
- MIR20A (microRNA 20a)
- TMEM41B (transmembrane protein 41B)
- MIR375 (microRNA 375)
- TPTEP2-CSNK1E (TPTEP2-CSNK1E readthrough)
